microRNA set: Coronary artery stenosis
Species: Homo sapiens
Database: miEAA, MNDR precursor

microRNAs (1):
hsa-mir-133a-1
